HHIP
Homo sapiens, miEAA, miRTarBase mature

microRNAs (104):
hsa-miR-548ae-3p, hsa-miR-4643, hsa-miR-374b-5p, hsa-miR-10a-5p, hsa-miR-1249-5p, hsa-miR-1321, hsa-miR-6760-5p, hsa-miR-5699-3p, hsa-miR-6895-3p, hsa-miR-548d-3p, hsa-miR-513a-3p, hsa-miR-410-3p, hsa-miR-4756-5p, hsa-miR-6867-5p, hsa-miR-149-3p, hsa-miR-6785-5p, hsa-miR-7111-5p, hsa-miR-4510, hsa-miR-6133, hsa-miR-6129, hsa-miR-185-5p, hsa-miR-6818-3p, hsa-miR-526b-5p, hsa-miR-6732-3p, hsa-miR-130b-5p,
hsa-miR-4421, hsa-miR-6130, hsa-miR-656-3p, hsa-miR-297, hsa-miR-6809-3p, hsa-miR-3175, hsa-miR-6833-3p, hsa-miR-6507-5p, hsa-miR-8085, hsa-miR-5186, hsa-miR-4644, hsa-miR-3613-3p, hsa-miR-302a-5p, hsa-miR-548j-3p, hsa-miR-4728-5p, hsa-miR-4779, hsa-miR-5698, hsa-miR-5692b, hsa-miR-369-3p, hsa-miR-6731-5p, hsa-miR-593-3p, hsa-miR-548aq-3p, hsa-miR-548h-3p, hsa-miR-548bb-3p, hsa-miR-186-5p,
hsa-miR-548x-3p, hsa-miR-548z, hsa-miR-4716-3p, hsa-miR-6891-5p, hsa-miR-548ah-3p, hsa-miR-4739, hsa-miR-374a-5p, hsa-miR-548ao-5p, hsa-miR-8485, hsa-miR-1277-5p, hsa-miR-200b-5p, hsa-miR-7110-3p, hsa-miR-548aj-3p, hsa-miR-466, hsa-miR-6794-5p, hsa-miR-548am-3p, hsa-miR-6873-3p, hsa-miR-511-3p, hsa-miR-6127, hsa-miR-223-5p, hsa-miR-5011-5p, hsa-miR-339-5p, hsa-miR-6770-5p, hsa-miR-5692c, hsa-miR-4684-5p,
hsa-miR-4723-5p, hsa-miR-567, hsa-miR-574-5p, hsa-miR-329-3p, hsa-miR-362-3p, hsa-miR-3924, hsa-miR-548ac, hsa-miR-603, hsa-miR-4768-5p, hsa-miR-200a-5p, hsa-miR-6883-5p, hsa-miR-513c-3p, hsa-miR-4753-3p, hsa-miR-3173-3p, hsa-miR-155-5p, hsa-miR-6870-5p, hsa-miR-10b-5p, hsa-miR-548ax, hsa-miR-6817-3p, hsa-miR-4789-3p, hsa-miR-6797-5p, hsa-miR-570-3p, hsa-miR-3941, hsa-miR-4789-5p, hsa-miR-3606-3p,
hsa-miR-190a-3p, hsa-miR-4662a-3p, hsa-miR-4306, hsa-miR-5580-3p
